glycine import into mitochondrion
Bos taurus, Gene Ontology annotations

The process in which glycine is transported from the cytosol into the mitochondrial matrix.

Identifier: GO:1904983
Synonyms: transmembrane glycine transport from cytosol to mitochondrion
Parent terms: is a amino acid transmembrane transport; is a glycine transport; is a import into the mitochondrion; is a carboxylic acid transmembrane transport
Aspect: biological process
Evidence codes: IBA biological aspect of ancestor; IEA electronic annotation

Genes annotated directly (1):
- SLC25A38 (solute carrier family 25 member 38): involved in, IEA; IBA
